# amino acid binding

Organism: Caenorhabditis elegans
Source: Gene Ontology annotations
Aspect: molecular function
Evidence codes: IEA electronic annotation

Binding to an amino acid, organic acids containing one or more amino substituents.

Genes annotated directly (1):
- pyr-1 (Glutamine-dependent carbamoyl-phosphate synthase): enables, IEA

Further genes annotated to more specific terms (2):
glc-1, sesn-1

Identifier: GO:0016597
Parent terms: is a binding
Child terms with annotated genes: glutamate binding (1); L-leucine binding (1)
